Disease: spermatogenic failure 100
Species: Danio rerio
Database: Alliance of Genome Resources disease annotations
Description: A spermatogenic failure characterized by male infertility due to asthenoteratozoospermia resulting from multiple morphologic abnormalities of the sperm flagella that has material basis in homozygous or compound heterozygous mutation in the DNAH12 gene on chromosome 3p14.
Identifier: DOID:0070729
Synonyms: SPGF100
Parent terms: is a autosomal recessive disease; is a spermatogenic failure
Evidence codes: IEA electronic annotation

Associated genes (1):
- dnah12 (dynein, axonemal, heavy chain 12): implicated via orthology, IEA based on DNAH12 (Hsa)
